# DBX2 (developing brain homeobox 2)

Organism: Homo sapiens
Source: ChEA3 tissue library, ovary
Content: genes co-expressed with the factor in samples of this tissue

Co-expressed genes (300):
TNMD, COL14A1, CYP4Z1, GPM6B, CT45A10, RP11-98J23.2, CIMIP2B, RBPJP7, PLA2G12A, COL11A2P1, NOX4, VLDLR, CDC27P3, OR12D3, CHRNB3, ROS1, CYP2G2P, DNAH14, OR2Y1, RP11-359P18.1, CDKL3, CT45A6, RP11-536C10.13, LGALS13, AC084121.17,
OR10J9P, RP11-744H18.1, GSTM3, AHR, DNM1P31, RP3-522P13.2, SPEF2, RP11-508N22.11, VN1R10P, SLC19A3, CYP2AC1P, TMEM38B, MTATP6P23, CNTN3, CHP2, CTXN3, ABI3BP, CHMP1B2P, MTND2P15, MIER3, HOXD8, FOXD4L5, CARF, EPHA4, IGKV1OR22-5,
CENPQ, GAD2, CADM2, AL356053.1, RP11-702C7.2, SPATA19, HNRNPA3P13, OR6Q1, RHO, OR8B4, PPP3R2, MRE11P1, AOX3P, MTND5P3, CTAGE13P, GHRHR, ROPN1, SMCP, OPTC, C1orf185, CCDC7, RP11-652G5.1, PPIAL4G, RP11-536P16.3, CBX1P5,
GOT1L1, KIR2DL3, MTBP, MTCYBP20, RP1-229K20.9, SPATA31C1, RETNLB, GPX5, CHIA, TAS1R2, OR2U1P, OR2L6P, KIR3DL3, IZUMO3, CATSPERE, ZNF208, CENPC, OR5D2P, OR5D18, OR13C8, AC007326.1, OR10V1, NCAN, OR1D4, MTCO3P38,
OR1A1, RP11-605F14.2, MPL, CDX4, SEMG2, RP11-1E11.2, MS4A13, RP13-238N7.2, DEFB118, HSPD1P3, AP000648.3, SMG1P2, CT45A5, PDS5B, ASB15, OR51F1, BPIFB5P, POM121L2, RP11-360D2.1, KIR2DP1, LCE6A, RP11-1415C14.3, GRXCR2, NECTIN3, UMOD,
DEFT1P2, FIRRM, NHLH2, TMEM26, RP11-163O19.16, TRIM49C, OR7A5, TRIM49B, ODF4, NF1P7, AC009237.10, AC108938.3, OR6N2, OR2J4P, CNTNAP3, OR52B1P, RP11-439M15.1, OR5AR1, HNRNPA3P5, CEACAM8, ST13P12, MTND5P8, HNRNPCL3, GKAP1, OR2L3,
OR6B1, PGLYRP3, OR52J2P, CTD-3187F8.12, OR1Q1, OR7E66P, CABP5, HTR1E, CYP2A13, DEFB107A, FSHB, C5orf47, STPG2, CAPN11, OR9G3P, KRT1, CH17-132F21.4, SIGLEC29P, OR6Y1, GJA10, HSF5, OR10D4P, USP32P2, OR1F2P, SLC1A3,
PRSS58, ZP2, CTBP2P1, OR6P1, DEFB116, AC125634.1, OR4D1, MS4A12, KRT39, FRG2EP, E2F4P1, LRRC53, OR1G1, RP11-313I2.7, CDKL4, OR10J2P, ZNF840P, OR4K15, ZNG1E, LINC03052, PTPRD, OR1D5, NXF4, FAM90A24, DEUP1,
OR7E37P, OR2H1, GOLGA6D, OR6C74, RP11-56P9.11, CH17-262O2.2, TRIM51CP, SPATA22, OR2L2, RP11-585F1.6, OR4A13P, ZNF658, KIR2DL2, OR14I1, OR51M1, RP11-738O11.12, INTS4P1, OR10H4, CTAGE1, RSPO2, KIR3DL2, OR10A7, HYAL6P, MTCYBP3, RHAG,
CNTNAP3B, KIR2DL4, OR2M4, OR2L5, SPDYE7P, BTG4, OR6K2, OR2L13, AP000445.2, BPI, CTAGE12P, TENT5D, PNLIPRP2, OR2T27, DDX4, PSG11, SPACA1, BMS1P9, KANSL1L, C1orf105, TRIM51EP, OR51C1, C8orf34, ZNF734P, OR7E145P,
AC010967.1, RP11-216M21.8, OR8U3, CFTRP3, NPIPB1P, OR13G1, IGKV2D-14, HNRNPA3P4, OR56B4, ZNF705EP, OCM, SMR3B, OR4N3P, OR4K2, WEE2, IFNA10, NF1P10, RALYL, MS4A18, OR2T1, CSN1S2AP, COL21A1, ZNF705CP, TMEM202, AC004980.8,
DEFB119, OR10Z1, SENP7, OR2J2, ZAN, RP11-114H24.2, DEFB107B, CHIAP3, TRIM77BP, OR4B1, BPIFB6, AQP7P5, RP11-726G1.1, LIPJ, OR5H15, OR1I1, CT45A1, KRTAP9-8, FAM177B, SPATA31A3, OR8H3, MTND6P25, TMEM225, ANKRD30B, OR2J3
